Transcription factor: NFIC (nuclear factor I C)
Species: Homo sapiens
Database: ChEA3 tissue library, prostate
Content: genes co-expressed with the factor in samples of this tissue

Co-expressed genes (300):
BRD4 MTCL2 ZBTB7A KMT2D FOXP4 MLLT6 TNS1 KDM4B CREBBP SRCAP PIP5K1C MGRN1 PTPRS SETD1B SETBP1 BICRA PRR12 ANKRD11 MLXIP TNRC18 MYO15B MECP2 MAU2 RREB1 CABIN1
VPS53 NCOR2 LTBP4 TNRC6C IQCN EP300 HIC1 SPDYE3 ZNF423 SRRM2 PKD1 METTL21A SEC16A FBXL8 VMAC LRP1 SAMD4B EEF2K RAI1 CHD3 TNRC6B SIPA1L3 PNPLA7 ZNF609 BOC
TNS2 ZMIZ1 SIN3B CICP14 CIITA SNED1 EVC LMF1 BBS5 MYO1F ACAP1 SARM1 RP11-192H23.4 MZF1 CLEC16A HIF3A ELN FYCO1 KMT2B MAVS SLC27A1 KANK2 C15orf40 PTGIS PHYKPL
EP400 DTX2P1 KLHL29 UBAP1L SNRNP70 ZNF500 ARHGEF17 DMWD PSD4 ZZEF1 TRIM56 CRTC1 LA16C-431H6.6 RPL32P3 CACNA1C ACACB PLEKHM1P1 EHMT1 SPDYE16 CCDC88C MAMDC4 PEX26 RP11-5A19.5 TNRC6A SYT7
TRPM4 LENG8 ATN1 MAML3 HECTD4 PKD1P6 PGPEP1 ASPSCR1 ADGRA2 EP400P1 IGSF9B POLR2J3 ANO7 PHF12 WNK2 C2CD3 STAG3L3 AKNA FOXK1 NFIA FAM193A NR4A1 SYNE1 PLEKHG2 ZBTB4
MCF2L ACOX3 NPIPB3 SCAND2P SMG6 RTEL1-TNFRSF6B NEIL1 NUMBL MBD6 ADCY5 ZC3H4 NFASC TBC1D16 STAT5B ZNF592 AKT2 RUNDC1 HDAC4 ADAM33 CGNL1 CREB3L2 CRISPLD2 YLPM1 PROSER3 PROB1
TMEM8B SORBS1 MAP1A TMEM120B PHLDB1 SSC5D COL4A4 KIAA1755 TUBGCP6 EPN2 TTLL3 PIGL RP11-958N24.1 CBFA2T2 TOM1L2 EPN1 STAG3L2 CCDC136 GGA1 JMJD7-PLA2G4B ARID1B PRRC2B FBRSL1 HEMK1 SHANK3
LTBP3 SGSH NLRC3 EFCAB12 SLC25A42 NHSL2 DOT1L PCSK7 PDGFRB CBX7 ZNF70 TFDP2 NKD1 TACC2 SIDT2 SEMA4D SUGP2 PER2 IL17RA PKD1P1 TNXB CLIP3 SYMPK FMNL3 ERICH1
ZC3H7B STARD9 GSE1 ITPKB PPP1R12B BAHCC1 KANSL1 SHANK2 MSH5 ACSF3 HIPK2 CUX2 ERGIC1 RAB11FIP3 RAPGEF3 DAAM2 NISCH ARRB1 TP53INP2 LDLRAD4 C3orf70 SFXN2 GTF2IRD2 USP36 NR2F2
CSPG4P12 TRANK1 EVL TLE3 PLA2G4F SOBP SMYD4 SYNPO2 CHST12 CYBC1 SLC25A45 IRAG1 NUTM2G COL14A1 ADD1 PRRC2A SDK2 CCDC57 ZNF785 ATXN2 CSRP1 MNT MRTFB TCF25 MOB3A
ST3GAL2 PPP1R3E KLK4 GALNT16 DOP1B JUND IQSEC1 ZNF236 PACS2 GATD1 TOB2 IRGQ CLMN KIAA1671 AMDHD1 RILPL1 TMEM198B TECPR1 PTPN18 NUMA1 KATNIP LPP TMEM63A SON RP11-188C12.2
ZBTB16 MYOCD MLYCD INSR MIDEAS ZNF580 TRRAP PKNOX2 TSHZ3 GREB1 ZSCAN18 DNASE1 PER1 AC141586.5 ZNF276 ZHX2 CICP27 CLK3 NPIPB5 AC010970.2 INMT NRDE2 PCDH10 SLC7A8 LRCH3
